microRNA set: Adenocarcinoma pancreatic ductal
Species: Homo sapiens
Database: miEAA, MNDR precursor

microRNAs (17):
hsa-mir-15a, hsa-mir-223, hsa-mir-155, hsa-mir-375, hsa-mir-143, hsa-mir-200c, hsa-mir-141, hsa-mir-210, hsa-mir-21, hsa-mir-216a, hsa-mir-31, hsa-mir-200b, hsa-mir-429, hsa-mir-10b, hsa-mir-337, hsa-mir-192, hsa-mir-217
